Organism: Homo sapiens
Source: singleCellBase
Tissue: Endothelium

Markers, PMID 29986945 (7):
CLDN5, ECSCR, KLF2, APLNR, ESM1, GJA5, CD34

Markers, PMID 29986945 (7):
APLNR, CDH5, CLDN5, ERG, ESM1, FLT1, GJA5

Markers, PMID 29986945 (5):
- ESM1 (endothelial cell specific molecule 1)
- APLNR (apelin receptor)
- GJA5 (gap junction protein alpha 5)
- CLDN5 (claudin 5)
- ACTA2 (actin alpha 2, smooth muscle)

Markers, PMID 29986945 (5):
APLNR, CLDN5, ESM1, GJA5, TNNT2

Markers, PMID 29986945 (5):
APLNR, CLDN5, ESM1, GJA5, KIT

Markers, PMID 29986945 (6):
- APLNR (apelin receptor)
- CDH5 (cadherin 5)
- CLDN5 (claudin 5)
- ESM1 (endothelial cell specific molecule 1)
- GJA5 (gap junction protein alpha 5)
- KDR (kinase insert domain receptor)

Markers, PMID 29986945 (7):
APLNR, CLDN5, EFNB2, ESM1, GJA5, NOTCH1, NRP1

Markers, PMID 29986945 (7):
APLNR, CLDN5, EPHB4, ESM1, GJA5, NOTCH4, NR2F2

Markers, PMID 29986945 (6):
- APLNR (apelin receptor)
- CLDN5 (claudin 5)
- ESM1 (endothelial cell specific molecule 1)
- GJA5 (gap junction protein alpha 5)
- PDPN (podoplanin)
- PROX1 (prospero homeobox 1)

Cell type: Endothelial cells, Endothelium
Subtypes: Early Endothelial cells; Mature Endothelial cells; Mesenchymal cell; Cardiac cell; Hematopoietic cells; Pan-endothelial cells; Arterial Endothelial cells; Venous Endothelial cells; Lymphatic endothelial cells (LECs)
Papers: Large-Scale Single-Cell RNA-Seq Reveals Molecular Signatures of Heterogeneous Populations of Human Induced Pluripotent Stem Cell-Derived Endothelial cellss
